Organism: Homo sapiens
Source: DisGeNET, all sources
Class: Disease or Syndrome

Score 0.3 or more (1):
HPS1

Score 0.1 to 0.3 (3):
RAB27A AP3D1 DTNBP1

Score below 0.1, mostly text-mined (5):
- CD34 (CD34 molecule)
- LYST (lysosomal trafficking regulator)
- OCA2 (OCA2 melanosomal transmembrane protein)
- TYR (tyrosinase)
- SLC45A2 (solute carrier family 45 member 2)

Disease: Albinism with hemorrhagic diathesis and pigmented reticuloendothelial cells
UMLS: C2931875
